Organism: Arabidopsis thaliana
Source: AGRIS AtRegNet (part 3 of 4)

DAP-seq targets, PMID 27203113, continued:
ARG1, AT5G35935, XTH11, AT5G25430, AT5G10690, AT3G50010, RXF12, NET2C, AT2G40390, AT3G01705, AT1G04880, AT2G26240, AT1G32680, AT5G49015, AT1G24140, NDB3, AT5G42010, AT2G38580, AT5G19700, AT2G23149, CYP86A4, AT2G38820, MIR822, AT4G39680, AT4G33170,
AT1G25550, AT2G47200, ddf2, NAT7, AT3G50300, SUS5, PETC, CHLI1, AT2G18150, AT2G14550, AT5G22550, AT5G15120, GLR2, AT3G01270, AT2G34510, AT1G66450, AT1G61610, RAPTOR1, MEE26, AT2G41475, AT5G35160, AT4G08406, AT2G03410, PSD2, AT1G47730,
AT4G35870, AT1G75261, BST1, AT3G23040, AT3G06280, IAA29, CIP8, AT5G14580, AT3G57450, AT2G17010, AT2G06910, AT3G57020, AT1G65365, AT3G16895, OSB1, TBL10, RABA4C, AT5G39861, AT5G28935, bZIP43, SDH2-2, AT1G07710, AT3G48510, RING1, AT5G61890,
SCL33, AT3G01513, AT2G31410, AT1G22100, BR6OX2, PRMT4A, ENODL1, AT1G43775, SUB, NodGS, GUT15, ABCI10, PUP18, sks14, AT1G79390, AT1G60890, AT5G39480, AT1G65110, AT4G13200, AT3G54804, AT1G17744, AT1G68850, AT5G54950, PEN3, ALDH3I1,
HAP8, BIO1, AT2G03200, AT5G01660, AT2G01275, AT3G19410, CSLD1, PAB3, AT2G01560, AT5G34832, AT4G32670, AT3G58165, SPT, AT4G01533, AT3G53680, CYP81H1, AT4G24320, CRF10, TIL2, AT3G43835, AT5G16720, PAB5, AT4G23500, SEX1, AT4G31620,
AT1G56630, CLE44, PRK6, PDLP7, ACS11, GLN1;4, AT1G31935, MO1, AT1G48745, AT3G02510, AT5G15750, AT4G15390, MCM6, CPK25, PUM20, AT1G51980, CK1, AT3G01830, GMI1, AT1G75720, AT5G41730, AT3G58420, PHO1;H1, AT1G05510, AT1G10340,
MP, AT1G02405, AT1G73210, AT5G55420, AT1G77030, AT5G06278, AT2G24310, AT2G34540, LigB, ABCG21, ATBFRUCT1, AT3G54000, AT5G53700, AT5G14160, UCNL, AT1G77010, BHLH32, XYL1, AT5G25820, AT3G43510, AT4G36560, VEL1, AT5G05070, CYP709B1, AT4G05071,
AT4G31080, AT1G66930, BCA3, AT5G34846, NIK2, ATUBC2-1, AT4G14740, FIM1, AT2G46850, AT1G31760, SOS3, RUXF, AT1G23770, AT3G04997, AT2G07880, RLP47, CYP82C3, AT1G64065, AT2G29995, AT5G52780, AT1G72131, EDS5, AT1G19530, SWC2, AT1G66440,
AT5G61670, AT5G02140, AT5G61360, AT2G30850, AT3G46320, AT2G13623, AT2G17670, PUP15, AT2G25790, AT4G32785, AT3G45577, AT3G48830, TPS3, RLP31, AT1G20360, DIR6, AT1G25400, TTG2, SDG40, AT2G15765, ZPR4, AT1G55880, AT1G50100, CID5, PUM7,
AT2G34340, PHO1, AT3G19010, BGAL12, AT5G04480, PEX3-1, CYP71B38, IDH2, AT4G07915, AT5G57580, AT1G19230, PIL6, AT1G63220, ERF3, NIT3, SBT4.12, UBP25, AT3G18310, AT2G16460, AT4G32330, AT1G72100, AT5G01030, TSD2, AT2G21960, DET1,
NAC077, PME5, ROPGEF10, AT5G51360, AT5G10130, NAP1;3, APR3, AT4G31690, AT5G56830, AT5G35780, AT1G27160, AT3G25550, RWP1, AT1G09460, AT2G10710, AT2G24693, AT3G58240, AT1G52820, LIL3:1, MES11, ABCA4, AT4G15450, GSTF12, AUG7, AT2G19630,
AT5G59190, ADL6, ATRX, CRY2, AT4G19970, MGP4, AT4G13965, AT5G05910, AT3G30841, FNR1, AT1G58643, AT1G44382, WRKY2, AT4G12090, AT1G43570, AT3G54360, PUB9, AT4G33490, ATCHX5, AT1G22600, AT3G50590, AT3G22961, AT3G04590, AT3G47610, AT5G28310,
PBC2, AT4G12930, AT5G24313, AT3G28510, AT1G23240, ABCI16, AT1G47360, AT3G56930, AT5G55350, AT3G44840, CKS2, RFC3, AT4G35030, WRKY48, DL1D, AT3G60780, DEG15, AT4G10895, AT3G26115, AT1G69030, AT3G25640, SUS6, CNGC8, AT3G12130, AT3G28193,
AT4G33290, AT4G16050, AT1G03830, AT5G28295, IRX15, TPPG, AT5G26717, CSLG2, ML4, AT2G06885, AT1G33950, AT1G51130, CHIL, VPS28-1, AT1G18382, AGL56, CYP71B27, SOT16, AT3G29783, AT5G09560, BBX27, CPK31, cdc2cAt, PP2C5, AT1G29715,
AT4G34265, AT4G30880, AT1G16858, AT2G24760, PUM21, AT3G27870, AT2G13116, AT5G66050, AT4G11300, AT1G11770, GLC, AT3G47210, VAB3, AT5G38620, CRR41, AT1G20480, B120, RHA1, AT2G38646, WAKL1, AT5G17900, HSC70-1, AT5G62860, AT3G28460, DEG3,
AT1G30940, AT5G43590, AT2G43730, ABCB27, OTP51, ERG28, CSY5, AT1G48598, AT1G16320, AT1G60120, AT1G30350, AT3G09080, PUB25, sks11, AT1G15790, AT5G28050, AT1G11230, AT3G07820, AT1G42703, ROPGEF9, AT1G57670, AT1G29020, AT2G40620, CP31B, AT5G40720,
SCL14, QUA1, ABCG2, BSK1, AT5G62580, ASA1, AT1G04350, ERF7, AT5G56610, AT4G08351, AT5G49780, AT4G26550, AT2G30190, CYP88A3, IMS1, AT5G02060, AT2G37440, LCR1, AT4G33150, SCL30, ftsh3, AT1G07850, AT1G29500, AT4G13820, AT2G40233,
AT4G35160, AT1G31720, AT4G17245, AT5G38730, G18F, AT4G10490, AT3G61500, ARI16, AT2G25200, AT5G53500, LAS, AT1G13940, AtSPO22, CYSB, AT1G78720, AT4G35660, AT4G17470, AT4G19360, AT5G62970, AT5G45180, TAF11, AT1G64920, AT2G44380, ACA8, AT3G29060,
AT5G56770, AT1G69860, IAA31, AT1G13200, AT1G34100, TRM18, AT1G06148, LBD10, AT4G37710, AT5G14980, AT5G43310, IQD3, AT5G16240, PHT1;6, SECE1, ACS2, AT1G11690, AT4G23510, AT1G67170, AT2G22620, AT1G20640, AT3G15960, AT2G07042, AT4G06630, AT1G20320,
AT5G06730, RABH1a, MIR823, AT3G20655, PUM8, HXK3, AT2G35613, TRM28, PIP5K2, AT3G16850, YUC7, AT1G16230, AT4G26310, AT5G33350, LFR, ARF18, AT3G53402, DGK1, AT5G45280, AT4G31890, AT1G27040, AT5G47570, AT3G56520, AT1G30795, UBC29,
EMS1, SAUR20, CYP704B1, DLAH, ABCG5, scpl23, AT2G20560, KAC1, AT1G01630, AT3G23530, MYB98, AT2G32905, AT5G48140, AT2G19100, AT4G30050, AT2G03505, ENODL20, BIR6, AT1G66890, CYP705A24, AT3G06390, AT1G22080, AT2G32315, AT4G07896, AT3G05858,
DPE1, AT1G78940, AT5G48680, EDA11, AT1G35790, AT2G44390, AT1G22200, XYL4, AT4G31150, NAC057, AT4G39290, PTAC5, PPa5, AT5G22430, APK1A, AT3G59740, DGK6, SPL14, AT4G10695, CYP708A2, AUX1, AT4G21250, AT1G48530, AT1G13050, AT1G18871,
AT4G03505, UMAMIT36, ELF8, AT1G62950, PAC, UCC2, AT4G33600, AT4G36390, AT4G00600, AT2G39790, NADP-ME1, AT3G21670, ABCG19, AT5G24370, CYP710A1, AT1G33813, AT5G48790, EMB2247, AT1G52315, AT3G11930, emb2076, AT2G42470, AT1G77660, AT3G15440, AT2G45040,
AT3G57958, PRMT7, EICBP.B, AT5G59490, AT4G30180, ATDUF1, EXPA10, AT1G48870, AT5G22850, MRH6, AT4G18810, MYB74, FRO2, AT1G42130, AT1G42480, CML23, AT2G37470, AT4G11690, AT1G60240, LEP, AT4G39900, AT1G29060, SOB3, AT3G49055, AT4G16855,
AT3G32896, AT3G21320, OPR2, AT1G30320, SS3, AT1G66855, AT2G18890, AT5G02090, AT5G38000, AT1G67020, AT3G56260, AT5G22470, AT3G24130, UGE2, AT4G05918, AT1G30935, AT4G24780, UMAMIT47, AT1G48810, ELF5A-1, HA9, ABCG31, AT2G16050, NET1C, AT1G27285,
AT3G02700, AT3G62320, AT3G18230, AT2G29300, FRO8, MBD9, AT5G19630, AT1G18120, AT1G43900, AT3G02590, AT4G20080, APS4, AT2G22650, AGF1, CYCA2;3, AT5G18140, AT2G05340, ATARD2, AT2G05120, AT5G64342, AT2G25040, CYP86A2, AT1G19410, TEL1, AT1G77330,
AT2G36916, AT3G13700, NAC074, MSRB6, AGD2, AT2G45850, CEN2, AT2G02700, AT2G33370, AT4G13490, AT1G05577, AT3G30335, AT5G26250, PLT2, AT2G37950, CAO, GSTU25, AT3G45800, AT1G24405, AT5G52055, AT4G25310, TTN8, AT3G63233, AT4G10820, AT3G10912,
AT1G03890, LCR2, AGP16, AT4G06526, MYB70, HOG1, AT2G16730, AT4G05635, NDB1, PUB29, AT4G08108, OPT9, RHD1, AT4G09540, AT1G62780, SIS3, CIPK12, AT5G41420, HO4, AT4G36440, AT5G25490, AT3G61680, ALDH3H1, EMB2423, AT1G17145,
AT4G33810, AT3G22410, TAF11b, AT1G16680, PHT1;2, AT3G59640, APG9, AT3G45525, AT5G67540, DAR3, BBX12, AT1G49750, IRE1-1, AT2G07687, AT4G04170, AT2G42560, AT1G18980, AT2G16586, AT1G31370, AT1G59780, AT4G22770, A7, AT2G14255, AT4G12432, iqd2,
AT3G05600, AT5G04670, AT3G43291, AT5G33420, ATL63, AT2G43370, AT2G18196, CYP76C5, AT3G15970, AT5G53880, AT5G14130, TGA10, KEA5, AT5G59385, AT3G45310, AT5G44005, AT2G47010, AT3G13130, AT1G63205, FLS5, AT3G50030, AT5G55640, MUG2, AT3G61560, NAC024,
AT5G62750, AT3G04715, AT3G22730, PAP15, AT4G06497, AT5G54930, AT2G32140, BBX16, AT5G23870, AT1G23390, AT4G34450, AT1G33710, MEB1, SCN1, AT3G11280, CYP71B23, SPIK, AT3G30839, SPP, NAC094, AT2G27750, ALS3, ATL5, MIR166d, AT3G05602,
AT2G37520, AT1G24580, RRA3, GLR2.3, AT3G14060, AT3G54390, GRXS13, AT3G13840, FTSH6, AT3G12880, AT2G41970, MYB97, AT3G32040, TBL25, XTH14, SCL3, AT2G03270, OZS1, GSTU14, AT2G12646, AT5G05220, YUC8, SULTR2;1, AT5G51920, AT2G44780,
OCT3, AT3G20541, AT2G44670, AGP1, CYP71B2, AT1G33600, ZIP10, AT3G16415, AT1G79030, GPAT4, POLGAMMA1, KCS5, VCS, AT5G47530, VPS2.3, AT5MAT, AT4G09940, AT5G61620, UGT73B5, AT3G60328, AT5G22400, AT1G26771, OFP10, AT1G43781, RFC1,
AT5G39473, DUF7, SIP2;1, AT2G44995, AT4G20860, NCED9, RBP-DR1, AT2G17210, AT5G57080, AT4G04547, UGT84B1, PUM10, AT4G21890, ENODL4, AT5G34841, AT4G27875, AT1G29140, PKR2, emb1688, AT3G05540, AT1G16740, AT2G03980, AT3G08870, AT3G53490, AT1G76780,
AT3G15550, AT2G47090, AT3G08840, AT4G11610, AT5G21910, ABCG8, EDF3, JAL23, AT3G59110, AT5G44255, AT2G44798, TRM14, AT2G35680, AT1G72960, AT3G03855, AT4G37810, AT3G32930, AT2G31220, AT4G28410, AT2G15170, AT3G02120, AT5G10010, AT2G43960, ABCB14, AT3G26140,
AT5G57345, AT2G17477, MSRB8, AT2G15300, AT5G50170, COL2, CYP96A1, SCPL45, AT5G56790, AT1G58122, AT3G45790, AT1G21480, AT1G80580, AT2G42520, AT1G47570, AT3G24780, AT5G57070, AT1G63060, AT2G21200, AT5G44417, HMT2, ICE1, BGLU47, AT3G23270, AT5G40880,
TBL22, AT4G32020, LCR31, UGD2, GHR1, AT4G38100, BSL2, AT1G69580, DAZ2, AT4G21902, AT1G22060, AT3G53550, AT5G27500, AT3G59580, AT3G12775, AT4G00940, GIL1, AT2G29780, BEL1, TIFY8, AT2G04480, AT5G62240, AT2G39851, MEMB11, SZF1,
AT5G05990, XTH18, FBP7, HMA3, AT4G13790, NPC3, AT1G28260, RHD6, AT1G17130, AT1G53530, AT4G02733, AT1G65140, cPT9, RIC4, RDR1, HB24, AT3G16600, AT4G31680, HLS1, AT2G46420, AT2G14245, AGB1, AT4G16190, AT4G02870, AT4G25930,
AT3G28490, KCS8, CA2, AT1G52680, AT1G69630, AT1G18191, BAT1, PRK, TSBtype2, UGP2, GL2, AT5G39380, AT4G10270, AT3G33185, 5PTase12, AT1G06990, AT5G01250, AT4G08360, PGR5, CPK26, AT3G22560, scpl1, AT1G54790, AT4G08740, AT1G23560,
NLP7, DOR, OCT1, AT4G20840, MSS3, AT3G15240, AT3G60966, PIN3, AT2G40008, AT3G48220, AT2G32970, AT4G29548, SRPK4, AT2G42950, AT5G42677, SNRK2.5, AT5G64250, AT1G01310, AT2G40230, ABCG4, AT3G59260, AT3G30582, AT1G45545, AT3G27520, AT4G09452,
AT1G23810, AT1G12850, AT4G33900, AT1G09190, CIPK18, AT3G26950, AT5G13917, AT1G24250, SIP3, AT2G18193, AT3G11210, AT2G28580, ACYB-2, AT5G32450, AT2G41830, PLDALPHA3, AT3G31317, AT5G34854, AT4G14230, SOM, CBL6, ABCB7, AT3G18670, SETH6, AT1G74370,
TIP1;3, AT3G44757, AT1G66553, KOR2, AT2G19610, AT2G40680, FUS12, AT3G01690, AT3G60760, PR5, CYP71B9, AT1G15175, AT2G11930, MDO1, AT1G28020, AT5G60080, AT4G00975, AT4G33565, YUC2, LCR11, AT2G21440, AT1G53610, CYP87A2, DBR1, AT2G26692,
AT4G05370, NUDT16, AT4G22165, AT5G11290, CSLD4, AT1G20120, RLP7, AT3G17500, AT2G29370, BIM2, AT2G35585, AT2G03850, AT1G15670, SGP2, AT1G33670, IRE1A, AT4G22730, AT4G34555, AT4G24290, AT1G14200, RGLG3, RKL1, AT4G28430, BAM5, ATSAC1B,
ALE1, CAND1, AT3G56350, MUM2, AT2G43160, OFP17, AT3G01322, AT1G68490, AT1G17277, AT1G03400, AT3G43522, RUL1, CYP76C3, AT3G11760, ATCSLA15, OBE1, AT3G24250, AT1G69730, HSP60, AT1G62120, NF-YB8, AT5G39230, UGT73B4, AT5G56980, AT5G46040,
VAP27-1, AT5G57640, AT4G05460, KAC2, FAD3, NTMC2T6.2, AT1G77580, AT2G21680, AT4G21970, AT4G14225, AT2G13500, LOI1, AT3G58450, GASA2, AT1G49450, AT1G31300, AT2G01780, OBP3, AT5G49640, AT5G48550, AT5G41620, AT1G03730, AT1G29660, HA5, AT1G69160,
PSAG, AT3G20220, AT3G43910, ADT5, AT1G69910, AT5G23510, MEE14, AT3G14520, DGR1, GGT3, AT5G03980, PORB, THH1, AT5G27750, AT3G49725, AT1G47300, AT2G17630, AT1G51730, AT5G44418, AT1G55660, PBCP, CSLC04, AT2G23710, JLO, ARV1,
AT4G06570, AT2G31725, MC5, AT1G54035, AT3G11420, IAA30, AT4G03920, AT5G48500, AT1G14048, AT1G72250, AT5G65910, MLO15, AT1G18470, AT1G54200, AT5G57760, AT5G22540, AT1G10900, AT3G53965, GDI, iqd8, AT3G51410, AT1G11608, AT5G28190, AT5G35370, BLH5,
AT1G22160, AT5G35926, GATA9, AT4G05497, AT3G49220, AT3G55650, DRP4C, AT1G52155, STY2, AT2G34000, WRKY26, AT1G64840, AT2G16005, GRP16, AT1G21528, AT2G24370, AT4G34930, AT1G60783, AT3G10350, TCX2, GLU1, AT1G16770, AT1G16225, AT2G16710, AT3G59450,
AT5G62730, AT4G08120, AT1G43005, GXM2, HSP93-III, AT4G22090, AT3G26935, AT1G58050, TXND9, AT4G00920, AT5G37030, FKBP13, AT1G18390, MDP40, TEM1, AT3G05320, AT4G01230, SULTR3;5, CPR5, AT4G17080, AT4G27640, LOV1, AT2G03565, AT3G47540, HKT1,
AT1G53820, AT2G40116, CIPK23, AT1G64035, AT2G31050, AT4G18255, AT4G10060, AT1G15560, PSEUDOSRKA, AT5G45275, AT3G10439, RH1, AAE1, XTH20, PYD4, AT1G77040, AT3G29774, AT5G17130, AT1G61050, AT1G34110, RSH3, AT3G18050, AT1G04490, AT1G44830, AT3G02740,
AT1G58245, BGLU15, AT1G65920, AT3G03140, AT5G50000, AT1G66060, ERD3, AT4G16155, AT2G20050, AT5G03380, AT1G26730, AT3G57850, AT5G55056, JAR1, IP5PII, AT1G57630, AT1G63750, LpxB, PSAT1, IGMT1, AT3G14970, AT3G16350, AT5G47050, YY1, AT2G17050,
AT1G23460, SKU5, AT5G49301, AT5G43455, AT4G34950, AT3G18150, bZIP, TRM21, AT2G14535, CRK13, AT1G64820, KAK, AT5G16350, TPPC, AT1G61260, AT3G42179, CYP81D3, PAO5, CER7, NAC083, FAR8, PIP5K1, MAA3, AT5G03668, AT4G32760,
AGL82, AT1G62660, XERO1, AT1G03687, AT3G08030, iqd32, YSL1, AT4G22640, AT5G21950, AT3G61825, AT3G24093, KINESIN-13A, PMSR4, COBL11, AT1G43835, AT2G02720, AT3G04900, AT3G50180, AT1G32928, AT5G60310, AT2G38500, AT3G43180, AT5G35603, AT1G70750, AT2G24360,
AT2G26490, AT5G48570, AT5G51320, EMB3123, AT5G63900, AT2G38240, JAL31, PLL4, AT3G42550, AT3G16851, CBL7, PUM15, AT1G56230, AT4G05632, AT1G15850, SSP, AT3G29180, AT5G42940, CPK20, BGAL1, CIPK15, AT1G14270, EXO70H1, AT5G45085, FLS2,
MYB49, AT3G58980, AT2G46493, AT5G42505, AT3G12540, IPT7, RBP1, AT2G30650, GLYI8, ACR10, RUS5, AT1G69325, AT3G59480, AT3G12830, SDG29, AT4G10530, BPC6, CHX11, AT1G12244, AT2G29220, AT1G72130, AT5G33285, AT3G05190, BBX30, AT5G18755,
PUM9, AT5G29029, AT2G01480, AT2G32050, AT5G38520, AT1G11915, AT5G54370, AT5G15080, AT5G53770, AT2G42550, GolS4, ABCG17, AT1G22670, ELP, AT2G22960, IDD16, AT1G57690, RKD1, AtATG18a, AT3G19430, AT2G03750, AT1G01770, AT5G25475, FACE2, FH4,
CYP89A9, AT2G42300, AT1G66920, AT5G11250, AT5G17440, FAR5, AT1G03457, AT1G12320, CYP78A7, AT1G04990, NAC103, AT5G56880, AT4G22960, GLR2.8, AT5G02180, ATSUV3, AT3G03040, AT4G10360, AT1G15740, BSU1, emb2410, AT3G07250, emb2444, AT4G25890, AT5G05200,
AT3G17550, AT2G29430, AT1G18490, AT2G03580, AT5G17730, AT4G25585, AT3G49800, ROP1, ASY2, AT2G41330, AT1G58235, AT1G24485, AT1G52211, ABCG23, AT5G18850, AT3G21120, AT2G40350, NIP4;2, WAKL5, AT2G28080, TAS3, GCT, AT4G29780, AT3G15350, PUB12,
RFL1, NAC075, AT5G41740, AT4G06522, AT3G46500, FUS6, AT5G36296, AT4G04545, AT5G61680, AT4G10140, AT1G44180, AT2G14220, AT1G15970, EGY1, AT1G75260, AT2G38920, PIF4, AT1G61460, AT1G50080, CH1, AT5G14510, AT5G59770, HB25, AT3G58920, AT5G63710,
AT3G30716, AT5G15845, AT5G58830, AT1G23330, AT3G01760, WRKY31, AT5G60070, CYP86C3, CRL, WAK3, AT5G60530, AT1G20280, AT4G19420, AT1G04670, AT4G20810, AT1G68980, UGT84B2, DUO1, AT4G35655, AT5G17090, AT2G22460, CYCD1;1, AT2G31215, AT1G49960, AT1G07560,
PUM22, AT1G12180, AT3G58600, AT1G68420, XTH19, AT1G69070, AT5G25470, AT1G70820, AT1G67900, PDLP3, NET1B, AT4G34881, AT4G32510, AT1G34419, BAG5, SBT3.3, AT5G03330, sks3, DWF4, GH3.4, AGL20, AT2G21640, AT3G17580, AT1G09250, RGL3,
RLP30, SULTR1;2, AT5G18030, AT2G25590, AT2G42730, AT3G23510, AT2G29180, AT1G72490, AT3G01520, AT3G28600, ELP1, AT4G30350, APA1, AT3G11180, AT2G33280, AT5G08305, EYE, AT5G24318, AT5G18640, AT5G28917, AT5G26600, AT4G12115, AT1G12211, MLO13, AT3G45560,
AT3G53950, AT1G59660, AT4G11580, bHLH39, AT1G48640, AT5G01380, WNK1, BGLU7, AT4G03975, REM22, AT5G51530, CSLE1, AT2G26610, EID1, JAZ5, AT4G33800, MEE8, ABCC14, MUB6, AT4G14060, AT1G30190, AT4G37250, BXL2, AT5G27930, AT2G15240,
AT5G18550, AT5G05880, APX3, AT1G49440, ECA2, AT5G49320, EDA6, AT2G28010, AT5G37140, AT4G18080, EXPA8, UGT78D1, AT1G20810, AT4G09560, AT2G37150, AT4G10910, scpl46, AT4G17150, AT4G16920, AT4G05073, AT5G28865, WRKY23, GEX2, AT2G24110, VAG2,
AT4G15960, UGT76D1, AT3G42460, AT1G52343, EDR2, MYB40, AT1G73240, AT4G36850, HTH, SR1, AT3G60490, AT1G04645, PGM, AT4G22758, AT4G36770, AT5G16640, AT1G60640, AT3G52302, SYP131, AT4G30260, HAT1, CYP83A1, ALMT6, PTF1, AT4G01760,
AT5G37210, AT3G03770, AT5G38070, AT3G03610, CAF1b, AT5G63690, PUM13, PWD, ORP3C, AT2G40450, PKT4, GPX6, AT2G33855, DTX1, SPL10, AT4G34170, THI2.1, sks15, AT1G45688, AT3G24420, AT4G19112, AT5G55980, AT3G53890, Cand8, AT1G28720,
AT2G16760, AT4G25740, PLC2, VCL1, emb1381, UBQ12, AT1G65642, AT3G56060, AT4G31630, AT3G58220, AT2G48075, AT3G22910, emb2735, AT5G49610, ATK3, VEP1, AT3G05220, AT1G29600, ANX2, AGK2, DEG7, CAD1, AT2G12320, AT5G47225, AT4G18580,
AT3G44270, AT1G06340, NHX1, AT3G30630, PES2, AT2G44230, AT3G14205, AT1G31450, AT5G25440, AT2G26800, OTS2, AT5G41110, AT3G16880, AT2G17170, CP1, AT3G58390, AT1G11520, AT1G03740, SMU2, AT2G36695, AT5G03550, AT2G35070, DRM2, AT1G06590, AT2G35382,
FYPP1, ABCI9, AT3G41979, CPSF100, chr31, AT1G63870, AT3G12760, ZFP3, PCR1, CDSP32, TTA1, DJ1A, BGAL4, LSM6B, AT1G35710, AT4G17140, AT1G50720, ABCG18, AT5G64230, SDH1-2, AT1G11500, XDH1, AT2G19460, AT2G32470, AT1G30860,
AT5G62720, PYK10, AT3G26612, RABA5b, AT5G54375, AT2G40925, AT1G49975, AT4G18335, AT1G28620, MYB16, PERK6, AT4G17713, AT2G17043, AT4G09930, NAC006, UGT74E2, UMAMIT32, AT4G39952, AT3G59070, IMPA-2, AT1G53023, RAB28, APX6, AT3G46700, CRK42,
AT3G32387, GulLO3, ABC4, GA20OX1, PPDK, SVL4, CHLM, AT1G50830, SON1, AT1G77932, AT2G10530, AT1G27180, ORC4, AT4G26190, AT1G70120, EXL3, AT3G05905, AT5G53990, AT1G79620, AAP4, AT5G28637, AT2G34655, MSRB5, CYP94C1, AT2G24130,
AT2G03460, AT1G17620, AT4G36700, AT2G15630, AT5G47790, AT5G53030, AT2G02780, AGL8, AT2G19806, CYP72C1, AT1G80470, AT4G28790, AT1G71240, AT5G27870, AT1G36880, AT3G55640, GAUT2, UBP5, HCF136, UMAMIT28, AT2G01990, PIFI, AT5G44660, AT1G66900, AT1G66330,
AT3G16175, AT2G47740, AT3G46360, SYP72, AT1G80450, AT3G50651, AT2G11720, CIPK3, AT3G18950, BG1, AT5G49920, SWEET10, XTH28, HVA22A, AT2G42150, AT5G22760, AT1G56040, SDR1, AT5G56690, UNE17, AT1G23710, AT1G29418, AT1G33930, PATL1, AT1G73850,
AT4G09950, AT1G30250, AT3G56390, YUC5, AT3G46990, GH9B12, HAT2, AT1G67025, QKY, ABCB9, BPM3, AT5G37550, RXW8, AGP3, AT5G34864, MYB62, RPL15, DOG1, MEE45, AT2G34238, GH9A3, AT4G05310, AT1G25375, AT3G27150, AT3G60520,
AT4G33180, ATG6, AT3G56080, AT5G02920, PP2-B2, PEX5, CHX9, RGLG2, AT3G46930, AT5G13970, AT5G64880, AT2G23870, MC6, AT3G45935, AT3G49950, AT5G60250, AT1G65710, CYP76C2, AT5G01070, AT3G63320, AT1G28120, GLIP1, AT2G30766, AT3G11350, MIR868,
AT4G09870, KNU, AT3G11385, LTPG2, J20, AT2G47670, CHX3, AT2G45940, EDA10, AT1G20880, CASP5, AT2G25360, AT5G04170, AT5G52530, PME61, AT2G29065, AT5G18970, AT5G52480, SPPL5, AT5G48370, DREB2B, NAKR1, AT3G12930, AT1G73560, AT3G10580,
PECT1, AT2G20720, AT2G26600, AT1G48830, AT3G51670, AT1G78450, AT5G26114, AT5G03944, AT1G78760, AT1G10380, SMB, RSL1, AT5G17980, AT3G57460, PIE1, AT3G49140, AT5G47620, AT3G11380, AT1G22570, AT1G08750, UBC5, PANC, AT5G56452, AT2G28090, CYP96A12,
AT1G69430, PAP6, HAC2, AT1G61270, CDC25, AT5G49350, CLE26, AT5G28605, AT3G13980, AT5G62150, CHR24, AT1G47271, AT1G65750, Phox4, AT1G48610, AT2G43745, AT4G12180, MYB107, AT1G74680, AT2G13640, WOX4, AT2G03740, DMS11, HDG11, ACR9,
SCAB1, AT5G36230, CYP96A14P, AT1G67410, EXO70A2, AT3G46870, HEMA3, AT2G48030, MYB79, AT4G34810, U60.1F, AT1G67270, AT1G55100, IRX6, AT3G11673, AT3G04840, MIR837, AT1G69510, TUB2, DD18, AT1G31490, AT2G13274, KAT3, ARCK1, AT4G00895,
BOP1, SHH1, AT2G38510, AT3G07830, AT1G63855, RS2Z33, AT5G07340, AT3G62370, AT4G38080, AT1G04680, TBL34, AT3G59440, SAG13, AT4G08280, RAV1, AT5G01950, bZIP42, AT4G39955, MYB92, AT1G72590, AT1G50820, IAA1, ATLIG4, AT2G33090, AT5G57700,
AT5G45276, AT4G02100, BHLH101, AT4G11040, GEX1, AT5G49420, ATS2, AT1G67340, AT4G16070, AT5G44894, AT3G01660, OPT7, AT1G52210, AT1G11850, TT10, NDF5, AT1G17600, AT5G42470, PDLP4, AT1G57810, WRKY11, AT1G24030, AT5G44550, LOX1, AT4G13600,
CESA6, MT1B, ARAC5, AT3G23930, FUT4, AT2G04220, AT5G41180, CCD8, AFP1, AT5G06970, BRH1, AT1G27260, AT3G21755, AT1G23030, AT1G03390, WRKY61, AGL83, AT1G73950, AT5G53830, AT1G70390, LPP4, AT1G71250, AT5G50190, COB, AOX1B,
AT3G14960, AT2G46308, AT5G41840, AT1G80610, AT5G25320, AT2G20670, CFM3B, AT5G67630, sks16, AT5G07760, AT4G19140, AT5G56369, EMB2795, QRT3, AT3G23090, AT3G45220, AT2G07720, AT2G23270, ASE3, AT4G21950, AT1G23205, AT3G62500, AT1G21470, AT1G43810, AT1G80020,
CYTC-1, AT4G08645, AT3G17620, AT1G63980, AT3G03790, ELF4-L1, OBE2, AT3G53270, SK5, AT4G01490, AT2G46150, AT4G10740, NAC058, CSN6A, SDG38, AT4G28815, AT3G26820, AT1G51580, ABAP1, AT4G02800, AT1G61330, AT1G05030, AT5G67040, KNAT1, MIR416,
AT2G39870, AT4G03620, AT5G12300, SHR, AT4G25090, P4H13, AT3G61300, AT2G35430, AT2G14080, AT1G34575, AT1G01305, AT1G64910, AT1G16905, AT1G49032, AT5G27230, AT1G63530, AT2G21210, AT2G19910, AT1G33020, AT2G46560, AT1G75460, AT4G12334, AT5G18525, AT3G44262, ST4C,
AT2G14830, AT4G09100, RABG3E, AT2G31810, AT1G55030, AT3G30456, AO4, POLA2, XGD1, AT1G02670, AT1G55604, MEE34, RLP9, AT1G62320, SUT2, AT1G52450, AL2, AT4G12740, AT3G13140, AT4G11930, RGTA2, AT5G44980, AT1G17080, AT3G14870, AT4G25180,
AT1G60095, CDKD1;3, PRK3, AT5G42640, AT2G04440, AT3G60961, AT2G22400, AT1G52490, AT4G39830, ABCC4, AT3G03440, AT4G19730, AT4G30010, LACS2, ABCA8, RTFL8, AT5G57060, AT4G32060, AT1G16515, CSLA01, OPT8, AT1G28580, MIR860, AT1G26140, SSL1,
EGY3, AT3G01311, TTL4, BCA5, AT5G54045, AT1G51340, LOX3, AT1G66510, SDH2-3, AT1G34400, AT5G36015, WAG1, AT1G35465, CHX17, CYP71B3, AT5G54100, AT3G30390, AT1G61900, AT5G05790, TPS11, AT2G46995, AT4G00236, AT1G53550, RGS1, AT2G24700,
XLG1, GH3.9, AT4G30872, MYB33, AT5G61590, PKS1, KAS III, AT1G09060, AT1G76050, AT2G22335, MPK20, KING1, DIS2, AT5G65990, AT5G11090, WIH3, AT4G19910, AT3G42798, AT5G55560, AT1G03670, CPK5, NTL, AT2G29820, HRS1, AT5G24915,
AT4G13840, TPI, AT1G22480, AT2G18330, HINT3, AT4G33640, AT1G24010, AT4G14370, MSRB7, AT1G66540, ETC1, CYP96A8, AT1G66940, HB22, GH3.17, CYP71B7, CSY1, AT3G60380, AT4G12731, RABA5a, AT4G12520, UGE3, AT1G19990, AGP12, AT5G35605

Transcription factor: NAC045 (AT3G03200)
